Dermatitis
Homo sapiens, Harmonizome dataset DISEASES Text-mining Gene-Disease Association Evidence Scores 2025

A skin disease characterized by itchy, erythematous, vesicular, weeping and crusting patches of skin. (Human Disease Ontology, DOID_2723)

Set type: disease
Association: gene-disease associations from automated text-mining of biomedical literature
Measurement: association by text-mining

Genes (2648):
FLG, FLG2, IL4, IL13, DSG1, COL17A1, DSG3, TSLP, IL17A, IFNG, IL5, CD4, TNF, DST, IL1B, IL31, IL6, COL7A1, IL10, IL22, CD8A, IL33, CCL17, IL1A, IL2,
CXCL8, FOXP3, IL4R, TGFB1, IVL, CAMP, STAT3, CSF2, KRT14, SPINK5, IL18, TLR2, CCL11, IL9, JAK1, TLR4, ALB, TAC1, CCL22, IL17F, CCL2, CRP, PLEC, CCL20, ITGAX,
CRLF2, DEFB4A, IL31RA, CTLA4, STAT6, KRT10, CCL5, LAMA3, RNASE3, LAMB3, DOCK8, IFNA1, S100A7, CXCL10, TLR7, ICAM1, CCL27, WAS, CD1C, PTPRC, TRPV1, DSP, CXCL1, ITGAM, CCL26,
CD86, IL36RN, PSTPIP1, GATA3, CD1D, AHR, IL36R, STAT1, CD1B, NFKB1, PTGS2, PPL, KRT5, CD80, PTGDR2, AKT1, KRT1, IL3, PDE4A, CD207, TYK2, IL33R, DSC1, MYD88, CCR6,
ATP2C1, CASP1, CD19, KLK5, CD1A, CD1E, GAPDH, CCRL2, NOD2, TRPA1, MRGPRX2, TBX21, HRH4, CD40, MMP9, NFKBIA, DEFB103A, CD274, CD28, INS, IL17RA, IL7, FCGR3A, HRH1, FCGR3B,
ACTB, IL15, JAK2, CDSN, ITGAE, JUN, TLR9, JAK3, TNFSF4, MEFV, IL7R, FN1, PXDN, NLRP3, CARD14, PXDNL, CCR3, CXCR3, CCL3, KLK7, DSC3, CCR7, GPT, NGF, POSTN,
CXCL9, TLR3, EGFR, KRT16, MPO, SELL, IL23A, IL19, IL17C, EVPL, IL1R1, ACKR2, EGF, CD40LG, POMC, CD69, CSF3, CMA1, ITGB4, IFNB1, PIK3CD, IL23R, IL25, GHITM, MTOR,
PIK3CA, PDCD1, PIK3CG, IL13RA1, STAT5B, LAMA4, IL5RA, PIK3CB, SYK, CDH17, CLDN1, TRPV3, FCER1A, TP53, RNASE2, CCR10, RAG1, CCL4, MMP1, TOR1A, CASP3, KIT, IL36G, ACKR4, VCAM1,
CD68, RNASE7, GZMB, SELE, RAG2, TNFRSF1A, CCL24, TGM1, LAMC2, EPX, ICOS, TNFRSF4, DEFB4B, ELN, HLA-DRB1, CCL18, MAPK3, OSMR, C3, TYR, CD34, HMOX1, IL1RAP, CASP14, HLA-DQB1,
CD27, STAT5A, PPARG, CD44, LTF, BCL2, TNFRSF8, CXCL2, IL17RB, ACE, TNFSF13B, PRF1, CLDN7, ELANE, ATP12A, ATP4A, SRC, IL24, DPP4, FGF7, TGM2, IL2RA, IL36A, FOS, IL26,
RNF31, IFNA2, TGM3, CDH1, FASLG, FCGR2B, AQP3, TLR1, AREG, CLEC7A, MMP3, IDO1, ITGA6, MYOM2, CXCL11, DEFB1, OCLN, CASP8, CD5, ITGB2, TLR5, CCR5, TNFRSF25, FCER2, KITLG,
IL1RN, TACR1, HRNR, PRTN3, SHARPIN, FERMT1, IRF4, KLK6, NCAM1, RIPK1, RORC, DSC2, OSM, TMEM79, TRAF6, IL18R1, CXCR4, KNG1, ATP7A, CCR2, CD2, FCGRT, CXCL12, CCL19, KRT17,
IGF1, TLR8, IFNA17, BRAF, CCR8, CTNNB1, NFE2L2, IKBKB, CXCR2, PDCL, COL18A1, BTK, IL37, CXCL5, FCGR2A, GPX3, HLA-DQA1, TNFAIP3, GPX2, HLA-B, FGF2, OVOL1, GPX5, PECAM1, GPX7,
GPX6, GPX8, CD83, PKP1, IL12RB1, CD163, AOC3, VIP, OGA, IFIH1, SOCS3, IL22RA1, CD276, TNFRSF10A, PGM3, PI3, CCL13, TNFSF11, MMP2, IL17RC, IKBKG, IL10RA, IFNA4, IL10RB, IFNA5,
TJP1, TRIM21, DSG4, IFNA10, IFNA14, IFNA21, NLRP1, IFNA6, IL2RG, IFNA7, IFNA16, CXCL13, CXCR5, IFNA8, IFNA13, IL3RA, CCL1, CHUK, MRC1, IL36B, CAPN14, REL, LTA, RELA, DSG2,
CARD11, AIM2, ERVW-1, CD7, DCD, ERBB2, IL38, MRGPRD, IRAK1, CCL21, RBCK1, HIF1A, SELP, LRRC32, FCGR1A, LCN2, IDO2, ERV3-1, COL6A5, ERVFRD-1, ORMDL3, IRF3, PLG, LEP, NOD1,
RIPK3, NELFCD, MYC, KRT2, IL6R, EMSY, ALK, PPIG, KLRG1, CTSG, ZNF341, LTB4R, LYN, NLRC4, LALBA, TRPV4, SIGLEC8, STAT4, KLHL24, LOX, TGFA, KRT6A, CYP1A1, TIMP1, HMGB1,
PPARA, SOCS1, AP1S3, C5AR1, DR1, MITF, TLR6, KRT15, KLRB1, CD209, A2ML1, CARD9, ANXA5, MAPK8, KLRK1, PDCD1LG2, S100A12, FGF10, SMAD3, CYP3A4, ALOX5, KLK14, ARG1, THY1, MAF,
IL16, HLA-C, S100A7A, AIRE, CSF1, TCHH, HLA-A, MX1, NLRP12, EXPH5, CD38, TNFRSF18, C4A, PIK3C3, FGF9, TGFB2, HBEGF, FGF5, RPTN, DNAH8, CD63, CYSLTR1, CREB1, ZAP70, IL12RB2,
FGF4, ESR1, IL11, CPA3, CLEC4C, IRAK4, CTSS, LCE3C, FGF18, FGF22, CR2, SLC39A4, FGF6, CCL8, CYCS, FGF16, FGF3, EDN1, HP, GRPR, FGF20, BDNF, NR3C1, IRF7, FGF17,
SERPINB4, RELB, LCK, NOS2, LAG3, TGM5, MC1R, APOE, FGF8, IL32, MLKL, BAX, IL13RA2, CX3CR1, EDNRB, CCR1, FADD, PCNA, KEAP1, HRH2, SIRT1, ITGAL, MALT1, TRAF3IP2, TRPM8,
KRT6B, TNFRSF9, CRH, KLK11, ACE2, HSP90AA1, CYBB, CCL7, SPRR2B, NFKBIZ, GPT2, PKP3, TYRP1, LOC102723996, CKM, LGALS3, MUC5AC, WIPF1, MMP12, CKMT2, B2M, EIF2AK3, F3, LCE3B, CKMT1B,
CKB, CCND1, VEGFC, NT5E, GNLY, ATP2A2, COPS7A, IFNGR1, ABCA12, HSP90AB1, CDC42, ADIPOQ, IRF1, SMAD2, CXCR1, ADAM17, STAT2, RHOA, ANK1, PMEL, CCR9, CPA4, TPO, ENTPD1, CALML5,
NQO1, IFNAR1, PFN4, CASP9, SDC1, FFAR2, GCG, FCER1G, PFN3, F2RL1, FAS, CDKN2A, GSDMB, IL2RB, IL21R, ENPP3, KDR, SCARB1, SPRR3, BCL2L1, SERPINA1, CLEC6A, FUT2, MIF, GSDMD,
PTGER4, ITGB1, PTEN, F2, ADSS2, CD36, HSPA4, MAP2K1, OTULIN, CTRB2, TG, HAVCR2, CISH, CLEC4E, ZFP36, BCL6, IL17B, CTRB1, PRDM1, ACHE, NCR1, CERS3, LCE3D, LPIN2, PRG2,
HPRT1, AMY1B, HDC, CALM3, HDAC9, IL17RE, COL1A1, MVK, TMEM232, PTGS1, MMP13, TGFB3, FPR2, LY96, CALML3, SCARB2, SPI1, ALOXE3, GRP, AMY2A, EHF, BCR, ADAM33, SERPINB3, PRKACG,
CALML6, CALML4, MAPK14, PRKACA, VWF, APP, PRKACB, PLCG2, CX3CL1, IFNL1, IL17D, NTRK1, ICOSLG, CYP1A2, PLCG1, BCL10, TCF15, NFATC1, MAPK1, RORA, SPRR2A, DUSP1, ADRB2, AMY2B, PFN1,
GLB1, LPP, CD3E, CCK, DCT, XDH, EPRS1, RIPK2, LRBA, PTH, TNFRSF13C, COL1A2, SPP1, LOC102723407, ALOX12B, PNPLA1, HGF, PARP1, BLMH, CXCR6, PDGFRA, FLT4, MMP8, S1PR1, HLA-DQA2,
REG3G, MYH14, TXN, SPN, FYN, TFRC, AGT, TRADD, IRF8, PPBP, PF4, ALOX15, ITGA3, IFNK, GSR, ADAMTSL5, LCE3A, GSK3B, CCN2, FADS2, NCF1, HMGCR, CGAS, EOMES, MOG,
SPTLC2, ASPRV1, HRH3, ALDH7A1, TNFRSF1B, PTPN22, FIP1L1, ITGA4, KLF4, CXCL16, S100A1, CYP4F22, CARMIL2, NR4A1, CYSLTR2, LYVE1, KRAS, TNFSF12, PPARD, PSTPIP2, BATF, SLPI, ITGA2, NFKB2, EDNRA,
LGALS9, TBL1X, S100A9, MADCAM1, SSB, PLA2G2A, UCHL1, NOTCH1, SERPING1, PDPN, IL18BP, PSIP1, MPPE1, KRT9, SELPLG, WASL, EPO, CXCL3, ELOVL3, TNIP1, CLDN4, CD52, LTC4S, CD24, ZC3H12A,
XIAP, SPTLC1, PLA2G4D, TNFSF15, NPY, PTPN11, PRL, EDAR, THBD, FOXO1, PIK3C2A, PHF11, HPGDS, HLA-G, P2RX7, LY75, MINDY3, ARRB1, LY75-CD302, H3C12, TGM6, ITK, H3-4, ELOVL4, H3C13,
NFATC2, H3-5, HSPD1, RETNLB, FCAR, ADA, CDHR3, ARPC1B, SCN10A, ITGA1, H3-3B, LAMP1, NRP1, ZNF750, STIM1, FABP5, TBK1, PYCARD, PDGFRB, ANXA9, SEMA3A, LGALS9B, ENG, OPRM1, ARTN,
LGALS9C, SERPINB1, HBZ, HSPB3, CYP2C9, C1S, CTRL, CD247, ISG15, IL20RA, CLC, TGFBR2, NR1I2, ARG2, ATM, CFTR, CD79A, KRT72, MGAM, IL20RB, TIGIT, SPTLC3, GUSB, AOC1, KIF3A,
MUSK, TIRAP, PDC, CCR4, THBS1, FLT3LG, DCN, CYP27B1, VTN, TNFSF10, SERPINE1, CD9, IL9R, MORC3, MME, TRPV2, MUC1, ARRB2, CYP2D6, LTB4R2, NLRP10, ADAM10, TMEM45A, TRAF3, SERPINB7,
IL1R2, HCAR2, SPRR1B, TLR10, CYLD, TCHHL1, GSDMA, CYP1B1, FFAR3, KRT7, MRGPRX1, IL6ST, SETBP1, TPSAB1, EPPK1, HAS2, RUNX3, TNFRSF14, PTGER3, PLA2G10, IL34, SLCO6A1, NCR2, LCP2, CD151,
NRAS, SST, ID2, CFLAR, SMPD1, DNTT, TNFRSF13B, CSF1R, ACKR1, MBL2, ABL1, FUT4, KYNU, TRIM33, SERPINH1, H6PD, SPRR4, SI, ANXA1, G6PD, ACTL9, C4B, FLT1, TGFBR1, IRF5,
S1PR2, XCR1, RETN, KLK13, VCL, H2AC1, CCL25, NTS, IL15RA, POTEF, SPHK1, NUCB1, PRKCA, CHIT1, OR10G7, XPR1, PLAU, REN, VEGFD, HSPB1, KCNA3, RPS6KB1, CEACAM5, NOS3, CD200,
SPRR2D, LTA4H, CRHR1, ORAI1, ERBIN, CHI3L1, FGF13, TLN1, DEFB104A, COL3A1, MS4A2, NIPAL4, EREG, KLRD1, GATA2, LTBR, HRAS, FLT3, TIA1, PLA2G4A, GZMA, CDK4, CLDN23, CYP2C19, CRNN,
MAVS, CALR, CD200R1, GPR15, CD81, SOD2, CSTA, S100A8, ST14, SIRPA, BIRC5, CIITA, TEK, CTSB, IKZF1, ELOVL1, CD58, GJB2, AGER, PLCB3, CHIA, XCL1, RUNX1, LTB, IL18RAP,
MMP10, VAV1, TNFAIP6, MAPK11, CSN2, KRT4, RARRES2, HSPB2, ARMCX2, BIRC2, SREBF1, PGLYRP4, PIGR, TERT, SCD, IFNAR2, NGFR, ATG16L1, CD70, TNFSF8, MAPK13, NKRF, ITCH, CXCL6, LIF,
SLC2A1, NCF4, NMU, CDH5, CD47, GOT2, PKP2, EGR1, BECN1, KLK1, IL17RD, KRT3, CD33, TNFRSF11B, PDE4D, MMP7, MPZL3, CD22, GJA1, HLA-DPB1, F11R, C3AR1, TIMP2, GRB2, MAPKAPK2,
SLC30A2, EIF2AK2, ICAM3, SNRNP70, MBP, PSMB8, LCE2B, TAB2, THPO, H2BC21, CD55, DHFR, BCHE, CTSC, TPMT, BTLA, GRHL3, SAA1, ZBP1, SMAD7, REG3A, TTC7A, HDAC1, KRT12, PTGES,
TOX, CCL23, NLRP6, NCF2, SPRR1A, B3GAT1, AIF1, JAG1, CDK2, MT1E, PTPN6, FURIN, CMKLR1, SLAMF1, AR, LAP3, GATA1, DHFR2, PNLIP, EPCAM, SPINK6, LCE3E, FOXN1, AICDA, LDLR,
BACH2, CADM1, FAAH, IFNGR2, C1R, CEBPB, FOXO3, SHH, BTD, MCL1, EP300, CFP, KRT77, LNP1, SPINK9, MAPK12, PTGDS, C5AR2, DEFB104B, RAD50, MAOB, FADS1, DUSP5, SCP2, MAOA,
HSPG2, HBD, RHAG, C4BPA, NAMPT, PLA2G2F, RABIF, CYP19A1, LEF1, GNAQ, IL21, CD3D, TTC4, RPLP0, BATF3, CTSL, PIP, TLN2, ERAP1, MS4A1, HDAC3, OXT, LMNB1, GPR55, CSN3,
DNMT1, CDKN1A, GSTM1, IGF1R, PPP3CA, TNFRSF12A, CD74, IKBKE, ESR2, CA2, PDE4B, SOX2, IFNL2, BCL2L11, IRAK2, CYP2E1, IL22RA2, PTGDR, PTK2, GFAP, CDH2, SHBG, PIEZO2, NF1, PSORS1C2,
BGLAP, CLEC9A, ETS1, PGLYRP3, ABCG2, PGR, SERPINB2, TLCD3B, TNFRSF10B, PTGER1, SAA2, LELP1, IFI16, CYP2B6, TSC22D3, EDA, ATG5, HECA, OAS2, EPGN, ENPP2, DIABLO, SMAD4, INSR, KRT13,
NFE2, ITIH4, LGALS7, LGALS7B, ARL6IP5, RAC2, BMP2, JUP, SBSN, TPT1, HLA-E, CTSD, KLK8, LCE5A, NMUR1, IKZF3, SNCA, ITGA2B, NOX4, PRSS3, DCLRE1C, STING1, APOB, CFL1, CYP24A1,
SIGIRR, SCGB1A1, CR1, IRF2, IRAK3, MUC2, NPPB, WDR36, IRF9, SHPK, NR1H4, S1PR4, CAV1, CYBA, PPARGC1A, OAS1, ACP5, RHO, CASP5, FPR1, CD59, CLDN8, GC, HSD11B2, XBP1,
LMNA, LCE1B, ITGB3, CXCL14, CYP51A1, SLC2A4, WDR1, DUOX1, NMB, CNFN, GDNF, SIGLEC1, STS, PLA2G3, NFKBIB, ITGB7, ABCA1, BCL11B, CTSK, NFIL3, HLA-DRA, SCN9A, CLDN3, GSTP1, TCF3,
BMP4, KLRC1, SPRR2G, LAT, FUT7, S1PR3, CCNL2, MC5R, DICER1, RAMP1, SOD1, IFIT1, INPP5D, MDM2, CD46, KPRP, SPHK2, TREM1, NCSTN, ASZ1, MUC5B, CASP7, RARA, PLA2G2D, GPR32,
NOTCH2, TNFSF18, CFL2, SAMHD1, DKK1, PLA2R1, SLC27A4, LAMP3, IKZF2, PDYN, FBN1, PHF20, ZBTB16, MAP2K3, KRT20, CARD10, TMPRSS2, PGF, FOSL1, PGLYRP1, TIMP3, GUK1, ANGPT1, ZNF431, ORM1,
TP63, CLEC16A, ZPBP2, TJP2, CYP27A1, OASL, ODC1, RET, ERBB4, MAP3K7, RUNX2, ANXA8, APOA1, SLC39A7, CP, ENO1, KRT8, TAB1, CDK1, PKM, EGR2, KLKB1, NPSR1, CD3G, GFI1,
PTPN1, HAS3, S1PR5, SOD3, PAX5, DHX58, ANPEP, SOX9, HSH2D, EDARADD, ERBB3, NTF3, AQP5, RSAD2, ATF3, IL27RA, OCA2, FGFR2, SOX10, NAIP, SCART1, AVP, RAF1, EPHX2, RBPJ,
FLII, PLEK, SERPINA3, KRT19, ECM1, SH2D1A, TRAF5, BIRC3, CLDN2, DUOX2, HAMP, GPBAR1, CD300A, TTR, CYP2R1, ADCYAP1, SDR9C7, FOSL2, CREM, PF4V1, HLA-DPA1, MB, CCHCR1, PPIA, P2RX3,
MMP14, NAALADL1, LILRB2, NCR3, SERPINA6, BRCA1, BHLHE22, PAH, FGFR1, CALCR, RARS1, CCNB1, TBP, PRKDC, ICAM2, HDAC2, CEBPA, BCL3, TNFSF14, CDH3, COL6A6, KLK3, RC3H1, NAAA, A2M,
GLI1, SERPINB13, MAP3K5, C5, SATB1, NID1, ABCB1, AXL, PADI4, SNAI1, RNF103, CTAG1B, DMD, KRT18, PTCH1, HNMT, CD226, TRAF1, PLAUR, FKBP1A, CEACAM8, NR0B2, GZMM, POU5F1, IRS1,
ADA2, HPGD, CORO1A, TNFSF9, PCDH1, PLAT, PPP1R3A, TCHP, TNFRSF6B, IFNLR1, TIMD4, NTF4, APAF1, UGCG, PLK4, SPINK7, HSPA5, CFB, ZC3H12C, CD48, BST2, PCSK1, RARG, JCHAIN, PERP,
DPP10, S100A4, LIPN, WNT5A, IFI27, KAT2B, MTHFR, GADD45G, TSHR, LILRB4, ACRV1, DLX3, NANOG, GHRL, RO60, CD6, CNR1, IKZF4, ARNT, MET, SOX13, TRAF2, XPA, NELL2, HSD11B1,
MICB, BSG, MSMO1, ALPI, HNRNPD, ITPR1, CLEC10A, PLEK2, ITPR3, EZH2, TOLLIP, SELENOO, PLOD3, STK4, CCNA2, TXK, ALPL, ALOX5AP, LAMA5, AZU1, FABP4, ELOVL5, TXNIP, MSN, SELENOK,
KRT71, LPL, MRGPRX4, SLC30A5, BLK, GCLC, CLDN5, UBA1, PSEN2, PCSK5, KIR3DL2, AFP, NCK1, SLC25A46, LMNB2, DPP8, SERPINF2, H2AX, AHRR, LRIG1, KLF2, TCF7, TH, PSMA7, SGK1,
NECTIN1, RAB27A, PIK3R1, LGR5, PSENEN, ADAR, F8, CSN1S1, CLEC4A, DOCK2, PHGDH, LCE2A, TPI1, TMSB4X, NOX1, CDH26, HTR7, CLU, PRKCD, CREBBP, TACR2, SEMA4D, PRKCQ, NDFIP1, TRPC4,
HNF4A, P2RY2, SLC30A10, AMBP, PFDN6, SQSTM1, CYB5R3, ADORA2A, ACAN, TRPC6, ANGPT2, LUM, FAT1, LYZ, HCK, NOG, CTNND1, TDO2, SP1, CYP11A1, S100B, DPP9, LPO, GAST, KRT33A,
NTAN1, SLC30A1, MAP1LC3B, ABCB5, TET2, SLC39A10, ASAH1, LGR6, CSF3R, HAS1, HLCS, SHC1, KCNN3, PTS, SPARC, VEGFB, SLURP1, OR10A3, ZGPAT, TSG101, HDAC6, IFNE, PER2, RPTOR, PTX3,
COL4A3, TYROBP, EEF1A1, TYMS, PTPN2, ALOX12, FGR, P2RX4, LBP, WNT3A, IFITM1, IFIT3, CLEC1B, CTSE, STIM2, ALDH1A2, MYB, PTPN12, LCE1D, TRPC3, PKP4, IGF2, PVALB, PTAFR, RABGEF1,
TPSG1, SPRR2E, ACER1, FABP2, H2AC20, SDHC, ANXA2, MLANA, DENND1B, PSMD5, AGRN, PSMB9, ATP2C2, PRKCB, ILK, CLCA1, TMEM11, NR1D1, PCSK9, XRCC1, PDE7A, KLK12, H2AC18, RBL2, ARVCF,
NFKBIE, FGF1, FOSB, JUND, CLOCK, COL6A1, GPR183, SIRT3, CYP2C8, EPAS1, CD300LF, NOS1, CALCA, DES, SLCO2A1, RNF114, FA2H, GPX4, KCNN4, HTR1A, PBK, GAD2, ERN1, ITGAV, PRSS1,
MARVELD2, PLXNB2, NR3C2, RDX, IFI44, DEFB114, PIEZO1, MKI67, SLC12A8, CRHR2, IGFBP3, FSTL1, CCNA1, TRPV6, DUSP12, ITGA5, CANX, KCNH2, EZR, PXN, PEPD, MBTPS2, NCOR2, CASP10, PYDC1,
WDR11, NEK7, HTR2A, NTRK2, BBOX1, TNXB, CERS4, CTF1, S100A2, UNC13D, SOCS5, CNTF, ELOVL6, LAIR1, PDGFB, SERPINC1, NES, PGLYRP2, BPI, LGALS4, SH2B3, PTGES2, SECISBP2L, APOH, PADI3,
CHGA, BGN, EIF4EBP1, TNFRSF21, TPH1, CDKN1B, NLRP7, BRCA2, CARD18, TRPC1, SCN11A, RXRA, GNRH1, ATG7, KAT2A, BMP1, CYP26A1, ZNF77, CARD8, RPL13A, CD160, TXLNA, SERPINF1, GLS2, KLK4,
FAR2, SDC4, HSP90B1, GOLPH3, IFIT2, IFNL3, FYB1, ADM, PYY, OLR1, PAX6, WNT10A, RBFOX3, SCIN, DDX53, AGTR1, NPLOC4, DNMT3A, CD79B, SOCS2, ITGB6, KRT86, HSPA1B, NLRX1, CDR2,
COL4A1, SLC35A2, VSIR, GP6, GPR18, CLPP, OPN3, JAML, NAPEPLD, CYP26B1, PRSS8, UROD, RAD51, TRAT1, TAC3, LIG4, CALCRL, ALCAM, SFTPD, LAMA2, GSDME, MX2, PTK2B, TNFRSF11A, P2RX1,
AQP7, ITLN1, PON1, MERTK, EXOSC10, KRTDAP, GDF15, AFDN, CFH, SDHB, CBS, H4C6, ATF6, GYPA, TXNRD1, ORM2, LACC1, TK2, VIM, SRGN, CD177, ID3, PROM1, RPS6KA1, UGT1A9,
BTN3A2, ALPP, UNC93B1, UGT1A6, RHOH, LYST, PPIB, MUC4, HCLS1, TPSB2, ENAM, DHCR7, F2R, PSEN1, TMC6, F7, BACE1, CLTA, SLC30A8, RASA1, KRT79, RAPGEF3, JAM3, SLC39A8, CDK6,
VASP, ULK1, TICAM1, COL5A1, DNASE1, OR2AT4, FLNA, ANG, LCE1A, BTN3A3, COL4A4, PENK, RNASEH2A, SP7, MGLL, AKR1B1, ALOX15B, CASP4, TNFRSF17, SLC6A19, ALPG, GJB6, KRT75, MAPK7, LIFR,
MAPK9, ZFP36L1, SIRT2, KLRC2, CNR2, LGI1, LRP1, CD101, MPEG1, S100A3, FDPS, MAP3K8, STUB1, PVR, ALDH1A1, SLC2A2, ABHD5, TREX1, MMUT, FERMT3, ZEB1, PTGIR, S100A11, G6PC3, BMP7,
ACTA1, MAPT, PELI1, HYAL1, GAL, ARSL, LCE2D, GCLM, H4C7, BMX, TNIP3, UGT1A1, CTCF, UBE2L3, ABCG1, CRABP2, STAB1, LILRB1, CBL, RPS18, SHOC2, GP1BA, UBE2N, YAP1, PGK1,
SLC45A2, CD72, RIPK4, SYP, SULT2B1, RBP3, SLC6A4, FKBP5, BTNL2, MC2R, TMC8, SLC39A13, USP18, RASGRP1, FGL2, ELAVL1, MASP2, AP5B1, ERMAP, SFN, SNAI2, BTNL8, ANGPTL4, UGT1A4, EEF1A2,
UCP1, MMP25, MACF1, KRT25, ADAMTS4, STK40, TAGAP, MUC7, CKLF, ELP5, CTTN, ZUP1, DROSHA, RPS6KB2, ESCO1, CYP17A1, DNMT3B, EEF2, TANK, MAP2K6, MAGEA3, CUL3, GPR65, CLEC4D, SQLE,
NUDT15, SLC30A4, OGG1, NR4A2, BTC, COL4A5, E2F1, ESCO2, SNAP23, CSH2, NHS, COL6A3, SAG, PPP1R14A, FASN, MCAM, FGFR3, VIPR2, ADAMTS13, LARS1, CST6, G6PC2, F9, PNMA3, PLIN2,
IL11RA, TAB3, FFAR4, CASP6, CRY1, SOCS4, PYHIN1, NCOR1, LAIR2, HTN3, PMVK, UGT1A8, PANX1, ZBTB46, LEPR, BCL11A, APOC1, MSRB1, NUDT10, BTN1A1, CSK, GLP1R, DEFA1B, CEACAM1, CAPN1,
DEGS1, NUBP2, NOTCH4, IFI6, ACR, ENTPD2, IL27, NFKBID, ESAM, PSMA3, COL5A2, CASR, ENO2, ENTPD8, UGT1A7, BLNK, DNAJB1, TGFBI, PPP3R1, HAL, UGT1A10, AQP10, ZFP36L2, STK11, GFM1,
BTN2A1, IGFBP2, CSF2RB, IREB2, SLC39A14, CA6, GBP5, PREP, LMO2, DMKN, BTN2A2, PLA2G1B, KRT78, RICTOR, IRF6, HAVCR1, BTNL3, FES, TSC2, FFAR1, PPP6C, CDKN3, IZUMO1R, RTEL1, IDH1,
NPR1, TREM2, ZNF683, UCN, TBX1, AQP9, SUCLG2, OXGR1, TRPM1, CEBPD, TJP3, LARS2, BTN3A1, ULBP3, ATRN, CD244, TRPM3, TTN, CTTNBP2, GRHL1, IFNW1, VSTM1, NPM1, PTPRN, PROX1,
HSPA8, RACK1, BTNL9, DEFB103B, BST1, VCAN, DDIT3, CEBPE, ALDH18A1, DFFA, CEL, RNASEH2B, IL1RAPL1, TFF3, ACOX1, CHAT, MSX2, LRRC3C, TAFA4, FCRL3, GH1, SREBF2, NFATC3, PTHLH, TWIST1,
CTSV, SEMA7A, LCE2C, NKG7, STXBP2, UGT2B7, WNT10B, TCF4, RPS6KA3, WNT4, BCL2A1, ANKRD27, GZMH, NECTIN4, ERCC2, MMP28, IDH2, OAT, GSN, MAFB, GRN, WT1, RAB5A, GH2, FSCN1,
OAS3, PNP, PKN1, SLC9A1, PC, NLRC5, TNFSF13, ASPG, SLC26A3, WIF1, COL2A1, CCL4L2, FDFT1, MPL, PLK1, IL1RAPL2, DCLRE1A, CYP7A1, AMBN, NPNT, CHEK1, LDHA, PARP14, CHEK2, SART1,
CNTNAP2, SLC22A8, SGPL1, LAMC1, CASP2, MAGT1, CCL15, CRCT1, DNAL1, ADCY10, NAT1, TXN2, CAGE1, CD109, SLC22A4, IFI44L, SAA4, SMAD9, HYAL2, GLI2, SELENON, EPHA4, WASF2, AKT2, SCARF1,
PADI1, ANO1, CTSH, RNASEH2C, PGK2, RARB, KCNMA1, TRIM24, STAG1, DAG1, ADAMTS3, SAA2-SAA4, SPEG, KCNJ11, ARID5A, MAP2K2, AOX1, PDE4C, SRD5A2, AK2, SIRT6, FECH, IGFL1, AWAT1, SOS1,
EIF2S1, BMP6, MC3R, COMT, HMGA2, NSDHL, SMPD3, AGO2, SOST, NAT9, PDE5A, SIGLEC6, MLPH, TACR3, EGR3, SARM1, PGM1, NLRP2, SPDEF, RB1, KIR3DL1, POMP, GTSF1, TPM3, SP3,
SLC17A6, TRIM8, PLA2G2E, CD53, JAM2, TUB, CPT1A, LCE1C, HAO1, MSRA, MAP2K4, KLK15, ZNF629, NDUFAF3, YY1, ZNF501, FGF21, ENTPD3, BHLHE40, ZNF44, DNASE1L3, MSR1, RNASE1, ZNF569, ZNF763,
ZNF436, GZMK, P2RY12, ASIP, DGAT1, NTSR1, ITGB8, NPHS1, SUCO, KMT2A, PRKG1, CRY2, SLC11A1, PSAP, SLC30A6, FOLR1, LPAR5, TRAF4, LCE1E, CST3, TOR1B, JAG2, IRGM, ADORA3, RPS6,
KRT76, ORAI2, ASIC3, SYNC, TRPM7, B3GAT2, LACRT, COL11A1, TYRO3, TGFBR3, MUC16, CH25H, CD93, ACOD1, NFAT5, FBLIM1, CRYZ, GBP1, PINK1, SLC30A7, NCR3LG1, BANF1, MECP2, TSPO, BCKDHA,
ITLN2, GAS2, ROS1, HDAC4, MECOM, SLC39A6, ATG12, PLIN1, CD5L, EXOC1, DEFB106B, XRCC6, SMPD2, MAP1A, SHANK2, TP53BP1, PSORS1C1, PGAP3, TRPC5, LGMN, MFGE8, PDCD4, ACACA, WFDC12, MMP24,
SLC5A2, P2RX2, CSH1, CAMK4, MASP1, GSDMC, ADIPOR1, MYCBP2, HLA-DRB5, APEX1, LILRA4, CYP11B1, HPX, PRDX1, HBB, HTT, QPRT, ADAM9, SCNN1G, SIGLEC9, NMBR, SERPINB12, SERPINB8, GADD45A, DHRS2,
SEMA4A, SPIB, YWHAZ, SPINK1, BRD4, LCP1, ADGRE2, MRTFA, WNT1, CDX2, PNPLA2, MGMT, GATA6, SFRP2, SLC22A5, TRPV5, TXNDC9, TRIP10, CNTN1, TBXAS1, ERAP2, BDKRB2, NOTCH3, CD82, UGT1A3,
SLC5A1, KRT6C, CSF2RA, GFRA3, NR1H3, LIPE, COL6A2, IRS2, RAB11A, LCN1, ROCK2, MAP3K13, DHODH, SOX4, CES1, TXNRD2, WHAMM, FOLR2, AAK1, ID1, DUSP8, PSMB4, DGAT2, CYP3A5, P2RY11,
HSPA1A, ACKR3, CYBC1, CRABP1, GNA12, DLL4, OR7A17, CA9, FAP, PLA2G5, CLPX, RORB, GIP, EDN3, F13A1, CENPV, UCN3, TOP1, MMP20, CCND2, FBLN1, FBXO8, OR2B3, ACER2, HLA-DMA,
CCL3L1, SPRR2F, ECE1, TRNT1, KAT5, GJB4, IFITM3, H1-1, LRP5, WDR72, DEF6, EXO1, FOXC2, IGLON5, SELENOP, NPPA, SLCO1B3, ARPC2, ARAF, ROCK1, PNMA2, RAPGEF4, SLC30A9, ABCC8, DDC,
GRK2, UBD, HOXD13, ACTA2, PLA2G4E, NAPRT, FOLH1, MYH9, PDGFC, KLK10, CYP2C18, ADAMTS5, STAR, DMBT1, SLC5A6, PPAN-P2RY11, PTGFR, TIPARP, IARS2, LRRK2, LRRC43, PRKCZ, CCN1, TUBB, TCN1,
CUBN, CHST8, SRD5A3, SLC7A5, SIRT7, SLC15A4, LPAR1, HFE, IGFBP1, EEA1, PRKD1, VIPR1, PLS3, FST, AKR1C3, NTRK3, MLH1, STX11, SCEL, EIF4E, NECTIN2, DDIT4, KLK2, SLC44A4, AGTR2,
MAP3K14, TAT, MATK, SLAMF7, ADAM8, BTRC, GRAP2, KDM6B, YBX3, FOXM1, TMPRSS15, IMPDH2, CHMP2A, DUSP22, HTR2B, WASF1, MYOD1, CDKAL1, DRD2, GLRX, GRHL2, NEDD4, KRT31, KRT27, KIR2DL1,
SLC1A5, ASAH2, SLC15A1, UGT2B4, STAMBP, MAP3K1, EBF1, SLC24A5, GHR, PAX3, DEGS2, PRKN, PLA2G7, GPR17, UGT2B28, PCSK7, IBSP, PMAIP1, DHX8, MATN1, COMMD3-BMI1, PAEP, HSD3B1, OR2A4, BMI1,
TSBP1, FEZF2, RNASEL, KLRC4, IGLL5, DUSP10, ISG20, CYB5B, S100A10, SLC39A1, UGT2B11, CHD7, CD200R1L, CALCB, ODAPH, DHX37, FGF23, SRF, VDAC1, XRCC5, AMH, NLRC3, UGT1A5, SPAM1, CENPB,
SAMD9L, ZNF652, INPPL1, UPF1, PDGFA, TAX1BP1, GAS6, UGT2A3, RGS1, TRPM2, TECR, MAP1B, C1QA, PROCR, FOXP2, HTR3A, LRP6, RBX1, KRT74, SACK1H, UGT2B10, UBC, COL12A1
